Gene list: Hemispheric regions
Species: Mus musculus
Database: Enrichr library Allen Brain Atlas
Set type: genes expressed above or below the brain average in a brain structure
Resource: http://www.brain-map.org/

Up-regulated or higher (301):
Pcdhgc3, Stap2, Gipc2, Nfatc4, Atxn7l1, St3gal2, Ptpn22, Prag1, Kcnt1, Piwil4, Rbm20, Vim, Icmt, Neurod1, Mpzl1, C9ORF131, Ntn1, Pcp2, Gabra6, Arhgap31, Il2rb, Creg1, Ablim1, Tmem109, Bdkrb1,
Mpp7, Sox14, Asph, Trpc3, Fam107b, C3ORF58, Grm4, Gpr33, Foxh1, Galnt13, Lgi4, Pspc1, Gdf10, Ppp6r2, Slc22a4, Cdh15, Srgap2, Stk17b, Pycr1, Paqr6, Rtel1, Otog, Metrn, Cep76, Rprd1b,
Zhx3, Cep295nl, C1ORF233, Arl11, Rdh11, Cbln1, Cnksr3, Boc, Inpp5b, Foxp3, Vwa5b1, Cxcr1, Il16, Rnf43, Ubox5, Tnc, Spatc1, Kcnk1, Mtus1, Chn2, Pepd, Pcgf2, Rundc3b, Pou5f1, Tex261,
Rasal3, Fam107a, Lrrc52, Acot2, Ubn2, Nobox, Frs2, Tcof1, Dao, Astn2, Adgrf2, Tor3a, Coro2b, Snrk, Triobp, KIAA2026, Etv4, Zfp687, Pkp3, Bcar1, Prpf38b, Prdm16, Ptprb, Dpf3, Ltbp2,
Impdh1, Dzip3, Ptprr, Tmem154, Zbtb46, Tmem145, Kank2, Gpr63, Slc25a18, Tmem234, ZNF717, Arhgap5, Isx, Dgkd, Hepacam, Slc16a11, Pla2g2f, Ttll5, Rps6ka1, Gprc5c, Zfp846, Strn3, Chd7, H4c16, Htr1b,
Sox6, Nbr1, Btg1, Selenom, Kcnc1, Fshr, Ahr, Lgr4, Asb2, Cd300a, Trim3, Psd2, Pcdhga8, Or1n2, Hk2, Mmp24, Hif3a, Fgf7, Foxp4, Pcsk6, Pax6, Cep72, Dnajc3, Appl2, Tmem177,
Tex13a, Dusp5, Wnt3, Wiz, Bhlha9, Fkbp5, Als2, Vasn, Ankrd53, Hsd11b1, Syvn1, Plxdc1, Serpinb9, Zfp219, C15ORF27, Nfia, Klk4, Ptch1, Pax3, Ceacam1, Grin2c, Lgr6, Pim1, Prex2, Lnx2,
Marchf4, Patl1, Lta, LOC100507656, Hipk2, Rgl3, Cdc42ep4, Wscd2, St8sia2, Hbegf, Itpripl2, Phactr4, Slc9a5, Clec16a, Snai2, Them4, CCL3L3, Dap, Pon3, B3galnt2, Opn3, Nat8b-ps, Ski, Casq2, Max,
Mybpc3, Cdc42bpa, Stk36, Syne1, Strc, Corin, Mmp25, Ca4, Ptprz1, Zfp36l1, Or51b6, Cercam, KIAA0247, Cadm3, Pla2g2e, Exph5, Pex10, Reln, Catsper1, Smc1b, Phf8, Lhx1, Cyth3, Cherp, Arap1,
Pomc, Smarcd2, A4gnt, Arhgap33, Tmem174, Zic2, Sp7, Mesp2, Grid2, Sned1, Fabp2, Tbl1x, Aff1, Dido1, Erc1, Atp2b3, Man2a2, Tmem91, Myod1, Iglon5, Cbln3, En2, Tbx10, Foxa2, Card6,
Snai1, Pelp1, Lin7a, Acsbg1, Kcnk10, Slc35c1, Tjp2, Atp2a3, Slc4a4, Gfm2, B3gnt5, Cd37, Gpr142, Hopx, Lrrc32, Zfp488, Git2, Phc2, C1ORF21, Sphk2, Nherf1, Specc1, Lfng, Col18a1, Dusp10,
Rnf19b, Pde5a, Zfp82, Zic1, Gng13, Unk, Slc1a6, Ms4a13, A2m, Fam117a, Slc9a3, Celsr1, Odf2, Pitpnm1, Dnm3, Grik2, Slc20a2, Ptprm, Fem1c, Atn1, Kitl, Lrrc18, MORC2, Nfe2, Mpeg1,
Timp4

Down-regulated or lower (300):
Abcd1, Actr10, Agpat4, Akap11, Akt1, Alg5, Amotl1, Anapc2, Anapc5, Ankrd10, Ankrd11, Ap2m1, Apc, Apc2, Hap1, Arf5, Arhgap27, Arl6ip1, Arvcf, Atg5, Atp13a2, Atp5mf, Atp6v1a, Atp6v1h, Atp8b2,
Atxn7l3, Begain, Bhlhb9, Bin1, Blvra, Bmpr2, Bscl2, Btrc, Cab39, Cacna1h, Cacna2d1, Cacnb3, Capn7, Carmil3, Ccdc124, Cct5, Cd200, Cdh13, Cdk4, Cdk9, Cdkn2c, Cer1, Chd5, Chrm3, Chrna2,
Chrna7, Chst1, Cmas, Col16a1, Col6a2, Copg2, Cops6, Cox19, Cox4i1, Cox7a2l, Cpne6, Cpsf2, Creg2, Crtac1, Csmd3, Csnk1e, Cspg5, Cstf2, Ctif, Dbnl, Ddhd1, Ddx39a, Cit, Dhx9, Dnajc13,
Dpysl2, Dpysl5, Drc3, Dynll1, Eif3d, Eipr1, Elavl2, Elp3, Eml2, Enah, Enpp5, Erh, Erlin1, Esd, Etnk1, Evl, Exosc5, FAM127C, Fam171b, Fam50a, Fbxl2, Fbxo25, Fbxo3, Fbxw2, Fcho1,
Fdps, Flot2, Fscn1, Fsd1, Fstl5, Fto, Gabra3, Galntl6, Gan, Gpc1, Grin3a, Gtpbp4, H2az1, Hdac11, Hdac3, Hectd2, Hirip3, Hk1, Hsd17b11, Hsf4, Hsph1, Htt, Ica1l, Ids, Ipo4,
Irx3, Iscu, Jam3, Keap1, Kif1a, Klhdc8a, L1cam, Lrp3, Lrrc7, Lta4h, Ly6h, Map6d1, Mapk11, Mapk8ip3, Marcksl1, Matk, Mest, Mmachc, Mospd3, Pfn2, Mtch1, Mycbp2, Nap1l2, Necab2, Nfrkb,
Nicn1, Nipal3, Nme5, Nol6, Nop56, Nova1, Nrsn1, Nsfl1c, Nsun2, Ntpcr, Nxf1, Olfm2, Oprl1, Oscp1, Pafah1b2, Paip2, Pam, Pcdh11x, Pcdh19, Pcsk1n, Pdlim7, Pfdn5, Pgrmc1, Phf12, Pink1,
Pip4p1, Pld3, Plekhb2, Ppia, Prkacb, Prkar1b, Prmt1, Psma6, Psma7, Psmd1, Ptprn, Rab27b, Rab2a, Rab3c, Ralyl, Ran, Rars1, Rasa1, Rasgrf1, Rasgrf2, Rcan2, Rcn2, Rdx, Reep5, Resp18,
Rgs17, Rgs4, Rhob, Snurf, Robo1, Rpl10, Rpl15, Rpl23, Rpl27a, Rpl35a, Rpl37a, Rpl5, Rpl6, Rpl7a, Rpl8, Rps11, Rps16, Rps23, Rps28, Rps6, Rps8, Rtn3, Rufy2, S100pbp, Sart3,
Scarb2, Scoc, Sec61a2, Sez6l2, Sgsm1, Sh3glb2, Shoc2, Slc22a17, Slc25a11, Slc25a12, Slc30a9, Slc6a7, Smurf1, Snapc1, Snca, Sntg1, Sod1, Spin1, Srp72, St8sia3, Stard3nl, Stard4, Stau2, Stmn1, Stx16,
Stx7, Stxbp6, Sult4a1, Sumo1, Swi5, Syngr3, Tbc1d14, Tcea2, Tceal6, Tceal9, Tdrd7, Tfcp2, Thap4, Tmem179, Tmx4, Tor1aip2, Tpd52l2, Tppp, Trerf1, Trex1, Trim63, Tro, Trp53bp1, Tsen34, Tsr2,
Ttc3, Ttll1, Tubb2a, Txndc5, Ube2n, Ube2o, Ube3a, Uchl1, Ugdh, Uqcrc1, Usp11, Usp14, Vcp, Vgf, Vstm2b, Wdr35, Wdr47, Wdr6, Ylpm1, Zcchc12, Zdbf2, Zfp365, Zfyve16, ZNF483, Zswim6
